Organism: Homo sapiens
Source: Human Phenotype Ontology gene annotations

Genes with this phenotype in their diseases (1):
- OAT (ornithine aminotransferase): ornithine aminotransferase deficiency (OMIM:258870, 1/1)

Further genes annotated to more specific terms (117):
IDH3A CHM DHX38 AHI1 EYS PRPF8 NOTCH3 PRCD DHDDS NOD2 PDE6A PRPF4 TULP1 CRB1 CYP4V2 MERTK COQ8B REEP6 CFAP20 RPGR TUB PRPF6 RGR ROM1 RP9
TMEM216 RNU6-1 TTC8 KIZ BEST1 RDH12 RP2 IFT88 IMPG1 FSCN2 AHR ZNF513 HGSNAT RBP3 IMPDH1 PDE6G IDH3B SPATA7 CA4 ARHGEF18 KLHL7 PROM1 HLA-A LRAT IFT140
FAM161A CC2D2A ARL6 RPE65 TRNT1 NEK2 CFAP418 NRL ARL3 CCND1 FDXR USH2A RDH5 SLC7A14 POMGNT1 SAG RP1 NF2 ABCA4 BBS2 RHO GUCA1B RP1L1 OFD1 IFT43
FSD1L RNU4-2 NLRP3 PCARE CDHR1 KIAA1549 PDE6B TREX1 ARL2BP CRX SEMA4A IMPG2 CNGB1 TSPAN12 CERKL ZNF408 LRP5 RNU6-8 HKDC1 PRPH2 VHL BBS1 CLN3 CTNNB1 SCAPER
AGBL5 IFT172 PRPF3 NR2E3 MAK CLRN1 FZD4 SNRNP200 SAXO6 C1QTNF5 NDP PRPF31 RNU6-2 TOPORS RNU6-9 RLBP1 CNGA1

Phenotype: Macular thickening
Abnormal increase in retinal thickness in the macular area observed on fundoscopy or fundus imaging.
Identifier: HP:0030498
Parent terms: is a Abnormal macular morphology
Child terms with annotated genes: Macular edema (113); Epiretinal membrane (13)
